Organism: Macaca mulatta
Source: Gene Ontology annotations
Aspect: biological process
Evidence codes: IBA biological aspect of ancestor; IEA electronic annotation

Genes annotated directly (3):
- KLF7 (KLF transcription factor 7): involved in, IEA
- MAFF (MAF bZIP transcription factor F): involved in, IBA
- MAFG (MAF bZIP transcription factor G): involved in, IBA

Further genes annotated to more specific terms (39):
ABCA12, BMP4, COPS3, CYP27B1, DLL1, DSG1, DSP, ERBIN, ERRFI1, ETV4, EXTL3, FOXC1, GDF3, KDF1, KRT36, KRT84, LOC716890, MACROH2A1, MACROH2A2, MED1, NCOA3, NUMA1, OVOL2, OVOL3, PKP1,
PRKCH, ROCK1, ROCK2, SFN, SFRP4, SGPP1, SHOC2, SRSF6, SULT2B1, TRIM16, VDR, ZBED2, ZFP36, ZFP36L1

GO term: regulation of epidermal cell differentiation
Any process that modulates the frequency, rate or extent of epidermal cell differentiation.
Identifier: GO:0045604
Parent terms: is a regulation of epithelial cell differentiation; is a regulation of epidermis development
Regulates: regulates epidermal cell differentiation
Child terms with annotated genes: negative regulation of epidermal cell differentiation (6); positive regulation of epidermal cell differentiation (21); regulation of keratinocyte differentiation (33)
